Organism: Homo sapiens
Source: Harmonizome dataset GO Biological Process Annotations
Set type: biological process
Association: gene-biological process associations from curated gene annotations
Measurement: association by literature curation

Genes (36):
BDNF BMP2 BMP4 CAV3 DKK1 FGF3 FGF8 GJA1 GSK3A HDAC2 IL6 LEF1 LRP6 LUC7L MSTN MYOCD NOG NRAS PI16 PRICKLE1 RBP4 S100B SAV1 SFMBT1 SIRT2
SIX4 SOX15 TBX5 TGFB1 TGFBR2 TP73 TSC22D3 TWIST1 USP19 USP2 YBX3

Gene set: negative regulation of muscle organ development
Any process that stops, prevents, or reduces the frequency, rate or extent of muscle development. (Gene Ontology, GO_0048635)
Link: http://amigo.geneontology.org/amigo/term/GO:0048635
